Organism: Homo sapiens
Source: Harmonizome
Protein domains predicted for gene products based on sequence similarity to known domain signatures

AGXT, KYNU, MOCOS, NFS1, PSAT1, SCLY (Aminotransferase class V domain)
SDR39U1 (Epimerase family protein SDR39U1)
MTFP1 (Mitochondrial 18kDa protein)
PSRC1 (Proline/serine-rich coiled-coil protein 1)
SLC12A4, SLC12A6 (K/Cl co-transporter, type 1/type 3)
MCM4, MCM6, RCHY1 (Rubredoxin-type fold)
HIRA (HIRA B motif)
TEX35 (Testis-expressed sequence 35 protein)
ATP5PO (ATPase, OSCP/delta subunit)
TCP11, TCP11L1, TCP11L2, TCP11X2 (T-complex 11)
SYNGAP1 (SynGAP C2 domain, N-terminal)
HCAR2, HCAR3 (Hydroxycarboxylic acid receptor 2/3)
IL38, IL1RN, IL36G, IL36RN, IL37 (Interleukin-1 receptor antagonist / Interleukin-36)
RB1CC1 (Autophagy-related protein 11)
PAF1 (RNA polymerase II-associated, Paf1)
ASPDH (L-aspartate dehydrogenase)
SEC23A, SEC23B, SEC24A, SEC24B, SEC24C, SEC24D (Sec23/Sec24 beta-sandwich)
AK2 (Adenylate kinase 2)
SURF6 (Ribosomal RNA-processing protein 14/surfeit locus protein 6, C-terminal domain)
GID4 (Vacuolar import/degradation protein Vid24)
LMAN1, LMAN1L, LMAN2, LMAN2L (Legume-like lectin)
MRPS23 (Ribosomal protein S23/S25, mitochondrial)
AARS1, AARS2 (Alanine-tRNA ligase, class IIc, anti-codon-binding domain)
EIF1AD, EIF1AX, EIF1AY (Translation initiation factor 1A (eIF-1A))
ESR1 (Oestrogen-type nuclear receptor final C-terminal domain)
NECAB1, NECAB2, NECAB3 (Antibiotic biosynthesis monooxygenase-like domain)
FGFR3 (Fibroblast growth factor receptor 3)
LEO1 (Leo1-like protein)
DCTPP1 (NTP pyrophosphohydrolase MazG, putative catalytic core)
SPRR2A, SPRR2B, SPRR2D, SPRR2E, SPRR2F, SPRR2G (Small proline-rich protein 2)

Collection: InterPro Predicted Protein Domain Annotations
